Transcription factor: FOXD1 (forkhead box D1)
Species: Homo sapiens
Database: ChEA3 tissue library, hematopoietic
Content: genes co-expressed with the factor in samples of this tissue

Co-expressed genes (300):
KRTAP1-5, STC2, FNDC1, CCN1, HOXC10, IGFBP3, SPARC, COL1A1, FNDC4, LOXL2, FSTL1, VEGFC, SERPINE1, EFEMP2, LOX, ADAMTS1, PDLIM4, PPP1R3C, EFEMP1, COL1A2, TPM2, ITGA11, COL5A1, FN1, TGFBI,
MYL9, ITGB5, LURAP1L, IRX2-DT, ADAM12, CA12, GAS6, KRTAP1-1, CRYAB, KISS1, AMOTL2, TENM2, KRT81, RGMB, PLOD2, PPIC, GPC1, DKK3, SLC1A1, CCN2, LTBP2, PDGFRB, COL4A2, C11orf87, KRT34,
FKBP10, INHBA, COL5A2, COPZ2, COL4A1, BGN, KCNMA1, CALD1, HTRA1, SPOCK1, HRCT1, KRTAP2-3, MXRA8, ERRFI1, LUM, SERPINE2, NNMT, IGFBP7, ESM1, VASN, DCN, FAP, FLG, POSTN, RCN3,
THBS2, IGFBP6, WNT5B, GNG12, CAVIN3, MRGPRF, COL12A1, EVA1A, PRSS23, BOK, SIX2, CD151, IGFBP5, PTX3, CTHRC1, THY1, OLFML3, EXT1, INHBB, COL16A1, ANGPTL4, MRC2, TNFRSF12A, FBN1, CLMP,
MFGE8, TPM1, BDNF, CHPF, SERPINH1, FGF7, FIBIN, SYDE1, TRNP1, LOXL1, SNX7, CDH11, PENK, CAVIN1, ADAMTS5, NT5E, ISLR, VEGFA, CCDC80, MMP2, LMOD1, EDIL3, ITGBL1, MEDAG, SULF1,
HSPB2-C11orf52, TMEM47, NTM, TWIST2, FZD8, FST, PCOLCE, IL11, CEMIP, PARVA, GLIS2, KRT33B, ANTXR1, RASD2, TGM2, LAMC1, NOTCH3, CAV1, PLOD1, C5orf46, ADAMTS2, OSMR, SCARF2, PEA15, ADIRF,
ARMCX2, LIMS2, GATA6, CRIM1, TAGLN, PRRX2, MMP14, C1R, ARSJ, PCDH18, NXPH4, COL6A1, GPX8, ADAMTS12, NQO1, CDC42EP5, COXFA4L2, KITLG, ELN, NIBAN2, CERCAM, ANXA2, CLIC4, DDR2, CRLF1,
TIMP2, B3GNT9, COL5A3, FOXS1, FGF14, CBARP, HSPB8, IFNWP19, TIMP1, TFPI2, EPAS1, TMEM158, CD248, RND3, IL26, HOXC9, IQCJ-SCHIP1, KIRREL1, RAB23, LAMB2, ITGB1, TREH, MXRA7, SLC22A3, COL3A1,
QSOX1, ADAMTS7, FLNC, PXDC1, ZCCHC24, AMIGO2, FHL2, CEP170B, SBSN, LPAR1, ACTA2, DSTN, CYB5R3, EXTL1, KDELR2, FHOD3, NRG1, LRRC15, KRTAP2-4, NDST1, TMEM54, HOXD8, TMEM171, FIBCD1, EN1,
PCBP4, PCDHGA4, TNC, NFE2L1, COL6A2, GRIN3B, MFAP5, COL6A3, SEPTIN10, SIX1, ALDH1L2, LMO7, WLS, TBX15, ATP5F1AP2, MYO1B, PCSK7, P3H3, CASKIN1, TPBG, CHSY3, CNOT12, CCN4, TMEM59L, RPS6KA2,
LRP1, DIP2C, EPB41L1, SGCD, DCBLD2, CTC-260F20.3, WNT5A, SLC16A3, ACAN, RCAN1, RP11-834C11.12, PLPP3, PITX2, FZD2, CD276, RP11-468E2.2, RAB11FIP5, HOXC11, PRRX1, NUAK1, HSPB7, TSPAN4, RFLNA, ITGAV, SOX9,
FOXC2, EHD2, FBXL7, H1-9P, PCDHGA12, NGF, DDTL, PALLD, HPCA, LYPD1, CAP2, IRS1, SDC2, IER5L, PCDHGA2, SHISA4, PABPC5, RBP4, ITGA7, GALNT5, PLXNA1, RGS4, HSPG2, LRRC73, MYOF
